# retinitis pigmentosa 56

Organism: Homo sapiens
Source: Alliance of Genome Resources disease annotations
Evidence codes: IAGP association of genotype and phenotype; IEA electronic annotation

A retinitis pigmentosa that has material basis in mutation in the IMPG2 gene on chromosome 3q12.3.

Associated genes (1):
- IMPG2 (interphotoreceptor matrix proteoglycan 2): implicated, IAGP | implicated via orthology, IEA based on Impg2 (Mmu)

Identifier: DOID:0110371
Synonyms: RP56
Parent terms: is a autosomal recessive disease; is a retinitis pigmentosa
